oocyte growth
Mus musculus, Gene Ontology annotations

The developmental growth process in which an oocyte irreversibly increases in size over time by accretion and biosynthetic production of matter similar to that already present.

Identifier: GO:0001555
Parent terms: is a developmental process involved in reproduction; is a developmental cell growth; part of oocyte development
Aspect: biological process
Evidence codes: IDA direct assay; IMP mutant phenotype

Genes annotated directly (3):
- Gdf9 (growth differentiation factor 9): acts upstream of or within, IMP (occurs in oocyte; occurs in ovary growing follicle) PMID:17641088
- Kmt2d (lysine (K)-specific methyltransferase 2D): involved in, IMP PMID:20808952
- Dcaf13 (DDB1 and CUL4 associated factor 13): involved in, IDA PMID:30283081
